Transcription factor: GTF2IRD1 (GTF2I repeat domain containing 1)
Species: Homo sapiens
Database: ChEA3 tissue library, circulatory
Content: genes co-expressed with the factor in samples of this tissue

Co-expressed genes (300):
KRABD3, FN3K, DPF3, ANKRD9, PRSS50, PER1, CORO6, TANC1, YBX2, CPT1B, NDRG4, ABRA, C10orf62, DUSP8, KAT8, TRIM63, MAU2, TMOD1, B4GALNT3, ALPK3, CSNK1A1P1, FXYD2, PPP1R13B, PRSS45P, PTP4A3,
LMOD2, LARP4P, SMIM5, CASZ1, TNNI3, ASB11, AF121897.4, QRFPR, RP11-141C7.2, CAND2, ABCB4, TPO, RPL5P14, TFEB, ANKRD2, TNNC1, PPP2R3B, SCN5A, CTNND2, CKM, ASPSCR1, MYH7B, RP11-30P21.2, TATDN2P3, LDHD,
MROH1, RTEL1-TNFRSF6B, CKMT2, MROH5, RBM20, HRC, CDIN1, HHATL, SLC25A4, TPST2P1, SLC26A9, MYOZ2, PPARGC1A, PDZD2, RBPMS2, MYOM1, USP2, MTSS2, PKP2, HMGCS2, RP11-666A20.3, TATDN2P1, RPL3L, KLF15, KBTBD13,
RBM24, GPR17, TACC2, SORBS1, C14orf180, LRRC14B, RP11-693N9.1, RORC, RHOBTB2, SAMD4A, EGF, YBX3, RPL7P3, RP11-203L2.3, CAV3, MAN1A2P1, MYOM2, BRF1, TUBB4BP5, TESC, POLM, ADHFE1, KLHL40, COQ8A, LRRC2,
AC009313.2, PITPNM2, AASS, PRDM11, FAM151A, DUSP26, ASB10, JPH1, GALNT17, TCAP, ADSS1, GIGYF1, PIP5K1B, OR6U2P, PACRG, CFAP61, TNNT2, AKAP1, CSPG4P10, MTHFR, OBSCN, LRRN1, MYH7, ART3, ITGA9,
DIPK1C, HMGN1P16, MYL2, PAIP2B, SLC2A4, TXLNB, CH17-472G23.4, PI4KAP2, NRAP, PPP1R3F, CHKB-CPT1B, COX6A2, SPTB, ACTN2, APBA3, ZDHHC11, RETREG1, CTB-50L17.14, KLHL26, TRIM54, PRSS42P, CFL1P3, ZXDC, GKAP1, CTNNA3,
MYO18B, MLIP, ALS2CL, IP6K3, RP11-96A1.4, CRY2, SHC2, DGCR6, RP11-56H7.2, AC093838.4, CBX7, FHIP1A, KIF1A, MYH14, ADCY5, PCDHGC4, VXN, WNK2, CASKIN2, FAM193A, MICAL3, PNPLA7, MYZAP, JMJD7-PLA2G4B, CICP14,
FOXK2, POPDC2, CYP2J2, UCKL1, MESTP1, UNC45B, TBC1D3B, DHRS7C, RP11-106M3.2, UBAP1L, HFM1, EPS15L1, NEURL2, RD3L, RAI1, TSNARE1, ZNF496, ADPRHL1, FAM131A, DSCAML1, EHMT1, SPHKAP, MFN2, EXD3, MLLT6,
CLEC16A, ATP11A, MYL3, BMPR1AP1, RP11-618N24.1, RNF207, SMPX, KLHL25, KCNQ1, FABP3, ADCY6, RP11-507J18.1, RP11-83M16.4, RPH3AL, MTUS2, GOLGA2P7, KCNH2, TMEM164, ATG2A, SLC12A7, GNMT, RP1-206D15.5, HEATR4, UNKL, SLC7A8,
RP11-152F13.13, TRMT44, SRL, MYBPC3, FCSK, CDAN1, CCDC57, SIN3B, KDM4B, FILIP1, PRKAA2, WDR90, LARGE1, APOBEC2, C10orf71, ZNF592, NUTM2A, UNC13D, SDAD1P4, FBXO40, SFXN5, RILPL1, CHCHD10, CACNB2, ITGA2B,
SLC8A1, PILRB, LRSAM1, MIPEPP1, SDCBP2, BICRA, MTND1P21, PPP1R9A, COBL, ECM1P2, ZNF346, HSF1, RP11-514P8.6, DPH7, MAMDC4, CSPG4P11, TBC1D29P, TBX20, FBRSL1, MAPK8IP3, HDAC5, PLEKHA6, CLDN15, NPY6RP, STAG3L1,
NMRK2, CYP4A27P, KLHL38, CCDC154, SLC5A1, PLIN5, UBE2L2, ACO2, ULK1, ZNF750, SNX15, RUBCN, BBS1, HDAC4, GULOP, RP11-93H12.3, DIS3L2, TANGO2, COLQ, LCAT, PGAM2, ABCB9, DES, PRODH, TNNI3K
